Organism: Mus musculus
Source: miEAA, GO Annotations indirect mature

microRNAs (1):
mmu-let-7b-5p

microRNA set: thrombopoietin-mediated signaling pathway (GO:0038163)
